Set: CAS1
Species: Homo sapiens
Database: Harmonizome dataset CCLE Cell Line Gene Mutation Profiles
Set type: cell line
Association: gene-cell line associations by mutation of gene in cell line
Measurement: gene mutation by hybrid capture sequencing

Genes (83):
ACACA ADAM17 ADAM28 ADAMTS18 AKAP12 AKAP9 ALPK2 BIRC6 BMP4 CACNB2 CAMK1D CDK11B CEP43 CLTCL1 CSPG4 CTBP2 DNAH8 DYRK1A EIF4B EP300 EPHA5 EPHA6 FLT4 FN1 GPR141
GRIA3 GUCY2C HERC2 HNF1A ILK IRS2 ITPR2 KAT6B KDM5A KLK7 LRP2 MAF MAML3 MAP3K1 MAP3K14 MAP3K20 MYLK NACA NCAM1 NEK3 NPM1 NPR1 NR1H2 NR3C1 OBSCN
PDE4DIP PDGFRA PDK4 PGGT1B PHKG2 PIK3C2G PIP5K1A PKN1 PMS2 PRAME PRKCA PRKD3 PRKDC PTEN RBL1 RHPN2 RIF1 RIOK1 RPS6KA2 SET SIK1 SLC60A1 SOX11 STK31 TENM1
TLK1 TMEM123 TOX TP53 TP63 TRPS1 TTN VEGFC
